Organism: Homo sapiens
Source: CellMarker 2.0
Tissue: Venous blood
Condition: normal

Marker genes (6):
- CD3D (CD3 delta subunit of T-cell receptor complex): experiment (PMID 32989127)
- CD3E (CD3 epsilon subunit of T-cell receptor complex): experiment (PMID 32989127)
- KLRD1 (killer cell lectin like receptor D1): experiment (PMID 32989127)
- NCR3 (natural cytotoxicity triggering receptor 3): experiment (PMID 32989127)
- CD2 (CD2 molecule): experiment (PMID 32989127)
- NKG7 (natural killer cell granule protein 7): experiment (PMID 32989127)

Cell type: Natural killer T(NKT) cell, Venous blood
Papers: Genetic landscape and autoimmunity of monocytes in developing Vogt-Koyanagi-Harada disease. Proceedings of the National Academy of Sciences of the United States of America 2020 (PMID 32989127)
